GO term: regulation of growth rate
Species: Drosophila melanogaster
Database: Gene Ontology annotations
Description: Any process that modulates the rate of growth of all or part of an organism.
Identifier: GO:0040009
Parent terms: is a regulation of growth
Child terms with annotated genes: positive regulation of growth rate (1)
Aspect: biological process
Evidence codes: IMP mutant phenotype

Genes annotated directly (2):
- hppy (happyhour): involved in, IMP PMID:20457147
- Ilp2 (Insulin-like peptide 2): involved in, IMP PMID:20195512

Further genes annotated to more specific terms (1):
- p53 (p53)
